GO term: phosphatidylinositol-3,5-bisphosphate 5-phosphatase activity
Species: Aspergillus nidulans FGSC A4
Database: Gene Ontology annotations
Description: Catalysis of the reaction: a 1,2-diacyl-sn-glycero-3-phospho-(1D-myo-inositol-3,5-bisphosphate) + H2O = a 1,2-diacyl-sn-glycero-3-phospho-(1D-myo-inositol-3-phosphate) + phosphate.
Identifier: GO:0043813
Synonyms: phosphatidylinositol 3,5-bisphosphate 5-phosphatase activity
Parent terms: is a phosphatidylinositol phosphate 5-phosphatase activity; is a phosphatidylinositol-3,5-bisphosphate phosphatase activity
Aspect: molecular function
Evidence codes: IBA biological aspect of ancestor; IEA electronic annotation

Genes annotated directly (2):
- ANIA_07314 (phosphatidylinositol-3,5-bisphosphate 5-phosphatase): enables, IBA; IEA
- ANIA_08288 (SacI domain and endonuclease/exonuclease/phosphatase family protein): enables, IBA; IEA
